Organism: Mus musculus (genes given as human orthologs)
Source: Harmonizome dataset MPO Gene-Phenotype Associations
Set type: phenotype
Association: gene-phenotype associations from phenotyping studies of knockout mice
Measurement: association by various assays depending on phenotype

Genes (11):
- NCOA1 (nuclear receptor coactivator 1)
- DIO2 (iodothyronine deiodinase 2)
- AGRP (agouti related neuropeptide)
- CPE (carboxypeptidase E)
- SLC16A2 (solute carrier family 16 member 2)
- THRB (thyroid hormone receptor beta)
- GPD2 (glycerol-3-phosphate dehydrogenase 2)
- THRA (thyroid hormone receptor alpha)
- VIPR2 (vasoactive intestinal peptide receptor 2)
- DIO1 (iodothyronine deiodinase 1)
- UCP1 (uncoupling protein 1)

Set: increased circulating levels of thyroid hormone
increased concentration of hormones in the blood that are synthesized and secreted by the thyroid (Mammalian Phenotype Ontology, MP_0003350)
Link: http://www.informatics.jax.org/searches/Phat.cgi?id=MP:0003350
